Organism: Homo sapiens
Source: IntOGen compendium of mutational cancer drivers

Drivers (42):
- RB1 (RB transcriptional corepressor 1): ambiguous mode, (1% of 510 samples, TCGA_WXS_LGGNOS)
- ARID1B (AT-rich interaction domain 1B): loss of function, (1% of 510 samples, TCGA_WXS_LGGNOS)
- FUBP1 (far upstream element binding protein 1): activating, (17% of 18 samples, PCAWG_WGS_CNS_OLIGO) | loss of function, (6% of 510 samples, TCGA_WXS_LGGNOS)
- SMARCA4 (SWI/SNF related BAF chromatin remodeling complex subunit ATPase 4): activating, (4% of 510 samples, TCGA_WXS_LGGNOS)
- SDHA (succinate dehydrogenase complex flavoprotein subunit A): activating, (0% of 510 samples, TCGA_WXS_LGGNOS)
- NF1 (neurofibromin 1): loss of function, (4% of 510 samples, TCGA_WXS_LGGNOS)
- MED12 (mediator complex subunit 12): loss of function, (1% of 510 samples, TCGA_WXS_LGGNOS)
- KAT6B (lysine acetyltransferase 6B): activating, (2% of 510 samples, TCGA_WXS_LGGNOS)
- ZBTB20 (zinc finger and BTB domain containing 20): loss of function, (4% of 510 samples, TCGA_WXS_LGGNOS)
- BCOR (BCL6 corepressor): loss of function, (3% of 510 samples, TCGA_WXS_LGGNOS)
- CIC (capicua transcriptional repressor): activating, (39% of 18 samples, PCAWG_WGS_CNS_OLIGO) | loss of function, (17% of 510 samples, TCGA_WXS_LGGNOS)
- NOTCH1 (notch receptor 1): loss of function, (7% of 510 samples, TCGA_WXS_LGGNOS)
- PIK3CA (phosphatidylinositol-4,5-bisphosphate 3-kinase catalytic subunit alpha): activating, (7% of 510 samples, TCGA_WXS_LGGNOS)
- SETD2 (SET domain containing 2, histone lysine methyltransferase): loss of function, (2% of 510 samples, TCGA_WXS_LGGNOS)
- NKX2-1 (NK2 homeobox 1): loss of function, (1% of 510 samples, TCGA_WXS_LGGNOS)
- MTOR (mechanistic target of rapamycin kinase): loss of function, (1% of 510 samples, TCGA_WXS_LGGNOS)
- PTPN11 (protein tyrosine phosphatase non-receptor type 11): activating, (1% of 510 samples, TCGA_WXS_LGGNOS)
- PTEN (phosphatase and tensin homolog): loss of function, (4% of 510 samples, TCGA_WXS_LGGNOS)
- IDH1 (isocitrate dehydrogenase (NADP(+)) 1): activating, (89% of 18 samples, PCAWG_WGS_CNS_OLIGO); (77% of 510 samples, TCGA_WXS_LGGNOS)
- EGFR (epidermal growth factor receptor): activating, (7% of 510 samples, TCGA_WXS_LGGNOS)
- BRAF (B-Raf proto-oncogene, serine/threonine kinase): activating, (8% of 38 samples, STJUDE_WGS_D_LGG_2018)
- PIK3R1 (phosphoinositide-3-kinase regulatory subunit 1): activating, (4% of 510 samples, TCGA_WXS_LGGNOS)
- MAX (MYC associated transcriptional regulator X): activating, (1% of 510 samples, TCGA_WXS_LGGNOS)
- MET (MET proto-oncogene, receptor tyrosine kinase): loss of function, (1% of 510 samples, TCGA_WXS_LGGNOS)
- NIPBL (NIPBL cohesin loading factor): loss of function, (3% of 510 samples, TCGA_WXS_LGGNOS)
- IDH2 (isocitrate dehydrogenase (NADP(+)) 2): activating, (4% of 510 samples, TCGA_WXS_LGGNOS)
- ATRX (ATRX chromatin remodeler): loss of function, (27% of 510 samples, TCGA_WXS_LGGNOS)
- PDGFRA (platelet derived growth factor receptor alpha): activating, (2% of 510 samples, TCGA_WXS_LGGNOS)
- CDKN2C (cyclin dependent kinase inhibitor 2C): loss of function, (1% of 510 samples, TCGA_WXS_LGGNOS)
- POT1 (protection of telomeres 1): activating, (0% of 510 samples, TCGA_WXS_LGGNOS)
- RUNX1T1 (RUNX1 partner transcriptional co-repressor 1): activating, (1% of 510 samples, TCGA_WXS_LGGNOS)
- CHRDL1 (chordin like 1): loss of function, (0% of 510 samples, TCGA_WXS_LGGNOS)
- NRAS (NRAS proto-oncogene, GTPase): activating, (1% of 510 samples, TCGA_WXS_LGGNOS)
- ARID2 (AT-rich interaction domain 2): loss of function, (2% of 510 samples, TCGA_WXS_LGGNOS)
- DNMT3A (DNA methyltransferase 3 alpha): loss of function, (2% of 510 samples, TCGA_WXS_LGGNOS)
- TP53 (tumor protein p53): loss of function, (33% of 18 samples, PCAWG_WGS_CNS_OLIGO); (46% of 510 samples, TCGA_WXS_LGGNOS)
- PLCG1 (phospholipase C gamma 1): activating, (1% of 510 samples, TCGA_WXS_LGGNOS)
- TCF12 (transcription factor 12): ambiguous mode, (2% of 510 samples, TCGA_WXS_LGGNOS)
- ELF4 (E74 like ETS transcription factor 4): loss of function, (0% of 510 samples, TCGA_WXS_LGGNOS)
- MYH11 (myosin heavy chain 11): activating, (1% of 510 samples, TCGA_WXS_LGGNOS)
- ARID1A (AT-rich interaction domain 1A): loss of function, (3% of 510 samples, TCGA_WXS_LGGNOS)
- CDKN2A (cyclin dependent kinase inhibitor 2A): loss of function, (0% of 510 samples, TCGA_WXS_LGGNOS)

Gene list: Driver genes in LGGNOS
Parent terms: is a Cancer driver genes, all tumour types
